GO term: intrinsic apoptotic signaling pathway in response to nitrosative stress
Species: Macaca mulatta
Database: Gene Ontology annotations
Description: The series of molecular signals in which an intracellular signal is conveyed to trigger the apoptotic death of a cell. The pathway is induced in response to nitrosative stress; a state often resulting from exposure to high levels of nitric oxide (NO) or the highly reactive oxidant peroxynitrite, which is produced following interaction of NO with superoxide anions.
Identifier: GO:1990442
Synonyms: nitrosative stress-induced intrinsic apoptotic signaling pathway
Parent terms: is a cellular response to nitrosative stress; is a intrinsic apoptotic signaling pathway
Aspect: biological process
Evidence codes: IEA electronic annotation

Genes annotated directly (1):
- DDIT3 (DNA damage inducible transcript 3): involved in, IEA
